Organism: Mus musculus
Source: miEAA, miRWalk GO mature

microRNAs (22):
mmu-miR-103-3p, mmu-miR-128-3p, mmu-miR-137-3p, mmu-miR-149-5p, mmu-miR-155-5p, mmu-miR-15a-5p, mmu-miR-17-5p, mmu-miR-181a-5p, mmu-miR-200a-3p, mmu-miR-223-3p, mmu-miR-24-3p, mmu-miR-297a-5p, mmu-mir-29a, mmu-miR-301b-3p, mmu-miR-324-3p, mmu-miR-340-5p, mmu-miR-34b-5p, mmu-miR-425-5p, mmu-miR-541-5p, mmu-miR-758-3p, mmu-miR-7b-5p, mmu-miR-9-5p

microRNA set: GO0045671 negative regulation of osteoclast differentiation
